# abnormal calcium ion transport

Organism: Xenopus tropicalis
Source: Xenbase phenotype annotations

Abnormal calcium ion transport.

Genes whose perturbation gives this phenotype (1):
- kcnh6 (potassium channel, voltage gated eag related subfamily H, member 6): morpholino injection PMID:36335122

Identifier: XPO:0131701
